nuclear type mitochondrial complex I deficiency 34
Rattus norvegicus, Alliance of Genome Resources disease annotations

A nuclear type mitochondrial complex I deficiency that has material basis in homozygous or compound heterozygous mutation in the NDUFAF8 gene on chromosome 17q25.3.

Identifier: DOID:0112091
Synonyms: MC1DN34
Parent terms: is a autosomal recessive disease; is a nuclear type mitochondrial complex I deficiency
Evidence codes: IEA electronic annotation

Associated genes (1):
- Ndufaf8 (NADH:ubiquinone oxidoreductase complex assembly factor 8): implicated via orthology, IEA based on NDUFAF8 (Hsa)
